Relations of Homo sapiens DEFB4B in curated interaction databases, through Pathway Commons

DEFB4B interacts with CCR6 (HPRD) [PMID 11714836]; KCNA3 (BioGRID) [PMID 25944908]; TLR4 (HPRD) [PMID 12411706]; ZMPSTE24 (IntAct/BioGRID) [PMID 28514442, 33961781].